Organism: Homo sapiens
Source: DGIdb

Targets (4):
- CDK5R1 (cyclin dependent kinase 5 regulatory subunit 1): DTC
- PTK2B (protein tyrosine kinase 2 beta): DTC
- NFE2L2 (NFE2 like bZIP transcription factor 2): DTC
- CDK5 (cyclin dependent kinase 5): DTC

Compound: HTS-05058
